# cladribine

Organism: Homo sapiens
Source: Harmonizome dataset GeneRIF Biological Term Annotations
Set type: biological term
Association: gene-biological term associations from literature-supported statements describing functions of genes
Measurement: association by literature curation

2'-Deoxyadenosine in which the hydrogen at position 2 on the purine ring has been substituted by chlorine. It inhibits the synthesis and repair of DNA, particularly in lymphocytes and monocytes, and is used as an antimetabolite antineoplastic drug for the treatment of lymphoid malignancies including hairy-cell leukaemia and chronic lymphocytic leukaemia. (Chemical Entities of Biological Interest Ontology, CHEBI_567361)

Genes (5):
- BAX (BCL2 associated X, apoptosis regulator)
- DCK (deoxycytidine kinase)
- TP53 (tumor protein p53)
- BCL2 (BCL2 apoptosis regulator)
- KIT (KIT proto-oncogene, receptor tyrosine kinase)
